BNC2 (basonuclin zinc finger protein 2)
Homo sapiens, ChEA3, ARCHS4 co-expression library

Content: the 300 genes whose expression follows the factor's most closely across public RNA-seq samples

Co-expressed genes (300):
DDR2 RBMS3 PKNOX2 GXYLT2 GPX8 CALU MECOM MYLK PTPN14 FBN1 LPP CDH11 KANK2 FSTL1 AXL CALD1 CLMP CCDC80 SYNPO2 PRRX1 FAM114A1 SPARC CCDC13 LAMA4 FKBP9
FRMD6 LUM CAV1 TBX15 PARVA PALLD BICC1 TEAD1 SNTB2 SNAI2 TCF21 ADAMTS5 RAI14 ADAMTSL1 LAMC1 PDGFC PPP1R12B SGCD RAB23 COL3A1 COL6A3 PCDH18 TRAM2 GNG12 NID2
DLC1 CLIC4 PTGIS LAMA2 GPR176 FERMT2 ANTXR1 GLT8D2 EVC LTBP2 KDELR3 HYCC1 ARID5B POSTN FGF7 TPM2 MMP2 WNT5A CRISPLD2 LAMB1 DAB2 COL14A1 SAR1A SIX1 NAV3
ADAMTS12 PKD2 SERTM2 PEAK1 PPFIBP1 ABI3BP PXDN OLFML2A RASSF8 ALDH1L2 CFL2 SULF1 ANXA2 MITF DSEL EPS8 NNMT LTBP1 FILIP1L CYBRD1 CRIM1 COL5A1 ZNF106 TAGLN COL1A2
COL12A1 PDZRN3 SRPX2 FHL2 MSRB3 PDGFRB CDH13 ENAH PGM5 FBXO32 ACTA2 DDAH1 HLA-V FN1 SEPTIN11 SVIL DPPA4 P4HA2 DOCK1 ADAMTS6 CTTN PTPRG ABCA9 TNFRSF11B COL5A2
SAMD4A ATP2B4 ASB5 ATL3 KIRREL1 ITGBL1 NEB COL6A1 TIMP2 DNAJB4 TWSG1 AMOTL1 LIMA1 ADGRA2 SEPTIN10 BCAT1 MXRA5 LATS2 HEG1 COL15A1 PBX1 SASH1 RBMS1 USP53 CAVIN1
STON1 LOXL1 IL6ST DCN NAV2 FNDC3B PCOLCE BTBD19 ADAMTS1 MFAP5 MXRA8 FKBP14 ALPK2 NEXN COL1A1 ITGB1 EHD2 LPAR1 TMCO5B JCAD VCL FGF5 NID1 ARMC9 NRP1
FBLN5 ADAM33 RECK CTHRC1 PDE5A SSPN DMD LRRC17 CALHM5 GADL1 LSM1P1 TMEM263 SH3PXD2A LOX LGALS1 ANGPTL2 HERC4 SLC38A2 MTND4P21 COL6A2 STARD13 OGN SPATS2L EXT1 SEC22B
ADAMTS2 TERF1P2 GJC1 MACF1 TMTC1 MRGPRF ITPRIPL2 HMCN1 RNF217 EFEMP2 LMCD1 FAT4 FBXL7 ADAM32 CHRNA1 COLEC12 ZNF532 THBS1 TTN SPEG MYLK3 PRKG1 TPM1 WTIP CMYA5
GABRA3 THBS2 SH3D19 KIF13A REV3L CD248 RYR1 CCN4 WWC2 TRIM55 ANXA5 SEC31A MIPOL1 LMOD1 SLIT3 ATXN3 HMCN2 MYPN RPAP2 SERPINH1 MFAP2 CSNK1A1 ITGA11 GRK2 MFAP4
IGDCC4 TJP1 TERF1 TWIST1 MRC2 LRP1 PPP2R3A ARSJ PLA2R1 TNS1 GAS1 SYNC TOR1AIP2 AFAP1 MYO18B ARHGAP28 CDC42BPA MYOCD TBX18 LRRC30 COL16A1 VGLL3 TMEM47 CCBE1 PDLIM3
TPM4 KIAA1328 VEGFC TGFB1I1 HOXB13 LAMB2 SSR3 DNAJC10 FGFR1 PHLDB1 SSC5D NANOG ARHGAP29 BGN CHRM2 SKIL MROH7 CCDC122 PPIAL4G LOXL2 MPDZ LCLAT1 CSK TTC7B NUPR1
